# DNA geometric change (GO:0032392)

Organism: Saccharomyces cerevisiae
Source: YeastEnrichr library GO Biological Process 2018
Set type: genes annotated to a Gene Ontology biological process

Genes (18):
CHL1, DNA2, HRQ1, MGM101, MGS1, PIF1, RAD10, RAD50, RAD52, RAD54, RAD59, RDH54, RRM3, SGS1, SLD2, SRS2, SSL2, YPR204W
